# deoxyribonuclease II activity

Organism: Dictyostelium discoideum
Source: Gene Ontology annotations
Aspect: molecular function
Evidence codes: IBA biological aspect of ancestor; IEA electronic annotation; ISS sequence or structural similarity

Catalysis of the endonucleolytic cleavage of DNA to nucleoside 3'-phosphates and 3'-phosphooligonucleotide end-products.

Genes annotated directly (1):
- dnase2 (deoxyribonuclease II): enables, IEA; ISS; IBA

Genes annotated directly: enables, IEA; IBA (10):
DDB_G0270644, DDB_G0289407, DDB_G0270642, DDB_G0290837, DDB_G0295749, DDB_G0267616, DDB_G0270850, DDB_G0291033, DDB_G0270958, DDB_G0289221

Identifier: GO:0004531
Parent terms: is a DNA endonuclease activity, producing 3'-phosphomonoesters
